Organism: Homo sapiens
Source: Enrichr library Orphanet Augmented 2021
Set type: genes associated with a disease
Resource: http://www.orphadata.org/

Genes (101):
- ABCE1 (ATP binding cassette subfamily E member 1)
- AHCY (adenosylhomocysteinase)
- AURKA (aurora kinase A)
- BCCIP (BRCA2 and CDKN1A interacting protein)
- BUB1B (BUB1 mitotic checkpoint serine/threonine kinase B)
- C1QBP (complement C1q binding protein)
- CCNA2 (cyclin A2)
- CCNB1 (cyclin B1)
- CCT2 (chaperonin containing TCP1 subunit 2)
- CCT3 (chaperonin containing TCP1 subunit 3)
- CCT4 (chaperonin containing TCP1 subunit 4)
- CCT5 (chaperonin containing TCP1 subunit 5)
- CCT6A (chaperonin containing TCP1 subunit 6A)
- CCT7 (chaperonin containing TCP1 subunit 7)
- CCT8 (chaperonin containing TCP1 subunit 8)
- CDC20 (cell division cycle 20)
- CDC25A (cell division cycle 25A)
- CDC6 (cell division cycle 6)
- CDCA2 (cell division cycle associated 2)
- CDCA5 (cell division cycle associated 5)
- CDK1 (cyclin dependent kinase 1)
- CKS1B (CDC28 protein kinase regulatory subunit 1B)
- CKS2 (CDC28 protein kinase regulatory subunit 2)
- CSE1L (chromosome segregation 1 like)
- CTPS1 (CTP synthase 1)
- DARS2 (aspartyl-tRNA synthetase 2, mitochondrial)
- DDX1 (DEAD-box helicase 1)
- DEPDC1 (DEP domain containing 1)
- DEPDC1B (DEP domain containing 1B)
- DKC1 (dyskerin pseudouridine synthase 1)
- DSCC1 (DNA replication and sister chromatid cohesion 1)
- EXO1 (exonuclease 1)
- FARSB (phenylalanyl-tRNA synthetase subunit beta)
- FEN1 (flap structure-specific endonuclease 1)
- FKBP4 (FKBP prolyl isomerase 4)
- GART (phosphoribosylglycinamide formyltransferase, phosphoribosylglycinamide synthetase, phosphoribosylaminoimidazole synthetase)
- GCSH (glycine cleavage system protein H)
- GMNN (geminin DNA replication inhibitor)
- GNL3 (G protein nucleolar 3)
- HMMR (hyaluronan mediated motility receptor)
- HSP90AA1 (heat shock protein 90 alpha family class A member 1)
- HSP90AB1 (heat shock protein 90 alpha family class B member 1)
- HSPA9 (heat shock protein family A (Hsp70) member 9)
- HSPD1 (heat shock protein family D (Hsp60) member 1)
- HSPE1 (heat shock protein family E (Hsp10) member 1)
- IARS1 (isoleucyl-tRNA synthetase 1)
- ILF2 (interleukin enhancer binding factor 2)
- KIF20A (kinesin family member 20A)
- KIF2C (kinesin family member 2C)
- KIF4A (kinesin family member 4A)
- KPNA2 (karyopherin subunit alpha 2)
- LRPPRC (leucine rich pentatricopeptide repeat containing)
- MAD2L1 (mitotic arrest deficient 2 like 1)
- MCM3 (minichromosome maintenance complex component 3)
- MCM4 (minichromosome maintenance complex component 4)
- MND1 (meiotic nuclear divisions 1)
- MRPL3 (mitochondrial ribosomal protein L3)
- MTHFD1 (methylenetetrahydrofolate dehydrogenase, cyclohydrolase and formyltetrahydrofolate synthetase 1)
- NDC1 (NDC1 transmembrane nucleoporin)
- NME1 (NME/NM23 nucleoside diphosphate kinase 1)
- NOLC1 (nucleolar and coiled-body phosphoprotein 1)
- NPM1 (nucleophosmin 1)
- NUCLEOLIN (nucleolin multifunctional protein)
- NUF2 (NUF2 component of NDC80 kinetochore complex)
- OLA1 (Obg like ATPase 1)
- PA2G4 (proliferation-associated 2G4)
- PAICS (phosphoribosylaminoimidazole carboxylase and phosphoribosylaminoimidazolesuccinocarboxamide synthase)
- PBK (PDZ binding kinase)
- PCNA (proliferating cell nuclear antigen)
- PHB1 (prohibitin 1)
- PPAT (phosphoribosyl pyrophosphate amidotransferase)
- PRMT5 (protein arginine methyltransferase 5)
- PSMD14 (proteasome 26S subunit, non-ATPase 14)
- PSMG1 (proteasome assembly chaperone 1)
- PUS7 (pseudouridine synthase 7)
- RAD51AP1 (RAD51 associated protein 1)
- RAD54B (RAD54 homolog B)
- RAD54L (RAD54 like)
- RAN (RAN, member RAS oncogene family)
- RFC3 (replication factor C subunit 3)
- RRM1 (ribonucleotide reductase catalytic subunit M1)
- RUVBL1 (RuvB like AAA ATPase 1)
- SERBP1 (SERPINE1 mRNA binding protein 1)
- SSRP1 (structure specific recognition protein 1)
- STIP1 (stress induced phosphoprotein 1)
- SUPT16H (SPT16 homolog, facilitates chromatin remodeling subunit)
- TARS1 (threonyl-tRNA synthetase 1)
- TCP1 (t-complex 1)
- TEDC2 (tubulin epsilon and delta complex 2)
- TMEM97 (transmembrane protein 97)
- TPX2 (TPX2 microtubule nucleation factor)
- TRIP13 (thyroid hormone receptor interactor 13)
- TSR1 (TSR1 ribosome maturation factor)
- TTK (TTK protein kinase)
- UBE2T (ubiquitin conjugating enzyme E2 T)
- UNG (uracil DNA glycosylase)
- VDAC1 (voltage dependent anion channel 1)
- WDHD1 (WD repeat and HMG-box DNA binding protein 1)
- XRCC5 (X-ray repair cross complementing 5)
- XRCC6 (X-ray repair cross complementing 6)
- ZWINT (ZW10 interacting kinetochore protein)

Set: Autosomal dominant spastic paraplegia type 13 ORPHA:100994
